tRNA 4-demethylwyosine alpha-amino-alpha-carboxypropyltransferase activity
Arabidopsis thaliana, Gene Ontology annotations

Catalysis of the reaction: S-adenosyl-L-methionine + 4-demethylwyosine37 in tRNAPhe = 5'-S-methyl-5'-thioadenosine + H+ + 7-[(3S)-3-amino-3-carboxypropyl]-4-demethylwyosine37 in tRNAPhe.

Identifier: GO:0102522
Parent terms: is a transferase activity, transferring alkyl or aryl (other than methyl) groups; is a catalytic activity, acting on a tRNA
Aspect: molecular function
Evidence codes: IEA electronic annotation

Genes annotated directly (1):
- AT4G04670 (Met-10+ like family protein / kelch repeat-containing protein): enables, IEA
